# GO0030388 fructose 1 6 bisphosphate metabolic process

Organism: Homo sapiens
Source: miEAA, miRWalk GO mature

microRNAs (17):
- hsa-miR-122-5p
- hsa-miR-1226-3p
- hsa-miR-124-3p
- hsa-miR-1260b
- hsa-miR-1301-3p
- hsa-miR-149-5p
- hsa-miR-196b-5p
- hsa-miR-23b-3p
- hsa-miR-324-3p
- hsa-miR-324-5p
- hsa-miR-330-5p
- hsa-miR-335-5p
- hsa-miR-378a-3p
- hsa-miR-423-3p
- hsa-miR-484
- hsa-miR-615-3p
- hsa-miR-92b-3p
